# dynein complex binding

Organism: Aspergillus nidulans FGSC A4
Source: Gene Ontology annotations
Aspect: molecular function
Evidence codes: IEA electronic annotation

Binding to a dynein complex, a protein complex that contains two or three dynein heavy chains and several light chains, and has microtubule motor activity.

Genes annotated directly (1):
- nudF (dynein regulator nudF): enables, IEA

Identifier: GO:0070840
Parent terms: is a protein-containing complex binding
